Gene list: blm
Species: Danio rerio
Database: FishEnrichr library GO Biological Process 2018
Set type: genes annotated to a Gene Ontology biological process

Genes (53):
si:ch211-202m22, alk, pimr69, pimr75, pimr56, ift88, nme2a, jak2a, flt3, yaf2, pimr47, pimr67, pimr55, pimr79, pimr48, flt1, pimr66, pimr68, flt4, psen2, bcl2b, casp8, casp2, pimr54, pimr59,
pimr62, pimr60, bcl2a, pimr209, pimr65, pimr64, spast, pimr212, lmtk2, pimr78, wnt11, pimr214, jak2b, mcm5, pimr201, nme2b, grinab, pimr76, dapk3, pimr58, LOC101882006, pimr63, fyna, nes, fynb,
arhgap10, si:ch211-57m13, pimr70
